# Notch

Organism: Homo sapiens
Source: INOH, ConsensusPathDB

Genes (78):
- PSMB5 (proteasome 20S subunit beta 5)
- PSEN2 (presenilin 2)
- DLL4 (delta like canonical Notch ligand 4)
- NCSTN (nicastrin)
- PSMB8 (proteasome 20S subunit beta 8)
- PSMA2 (proteasome 20S subunit alpha 2)
- PSMD13 (proteasome 26S subunit, non-ATPase 13)
- PSMB4 (proteasome 20S subunit beta 4)
- PSMD12 (proteasome 26S subunit, non-ATPase 12)
- TLE3 (TLE family member 3, transcriptional corepressor)
- PSMA1 (proteasome 20S subunit alpha 1)
- APH1B (aph-1B gamma-secretase subunit)
- ADAM10 (ADAM metallopeptidase domain 10)
- MAML2 (mastermind like transcriptional coactivator 2)
- PSMC1 (proteasome 26S subunit, ATPase 1)
- PSMD2 (proteasome 26S subunit ubiquitin receptor, non-ATPase 2)
- SKI (SKI proto-oncogene)
- PSMB2 (proteasome 20S subunit beta 2)
- PSMD7 (proteasome 26S subunit, non-ATPase 7)
- MFNG (MFNG O-fucosylpeptide 3-beta-N-acetylglucosaminyltransferase)
- APH1A (aph-1A gamma-secretase subunit)
- PSMD1 (proteasome 26S subunit, non-ATPase 1)
- SPEN (spen family transcriptional repressor)
- NOTCH3 (notch receptor 3)
- CREBBP (CREB binding lysine acetyltransferase)
- JAG2 (jagged canonical Notch ligand 2)
- DLL1 (delta like canonical Notch ligand 1)
- SKIL (SKI like proto-oncogene)
- PSENEN (presenilin enhancer, gamma-secretase subunit)
- PSMD4 (proteasome 26S subunit ubiquitin receptor, non-ATPase 4)
- PSMD11 (proteasome 26S subunit, non-ATPase 11)
- ADAM17 (ADAM metallopeptidase domain 17)
- MAML3 (mastermind like transcriptional coactivator 3)
- RFNG (RFNG O-fucosylpeptide 3-beta-N-acetylglucosaminyltransferase)
- DLL3 (delta like canonical Notch ligand 3)
- JAG1 (jagged canonical Notch ligand 1)
- PSMA4 (proteasome 20S subunit alpha 4)
- PSMB3 (proteasome 20S subunit beta 3)
- PSMC2 (proteasome 26S subunit, ATPase 2)
- MAML1 (mastermind like transcriptional coactivator 1)
- DTX3 (deltex E3 ubiquitin ligase 3)
- PSMD10 (proteasome 26S subunit, non-ATPase 10)
- TLE4 (TLE family member 4, transcriptional corepressor)
- CUL1 (cullin 1)
- PSMA3 (proteasome 20S subunit alpha 3)
- PSMC4 (proteasome 26S subunit, ATPase 4)
- FBXW7 (F-box and WD repeat domain containing 7)
- PSMD8 (proteasome 26S subunit, non-ATPase 8)
- PSMC3 (proteasome 26S subunit, ATPase 3)
- DTX2 (deltex E3 ubiquitin ligase 2)
- NUMB (NUMB endocytic adaptor protein)
- LFNG (LFNG O-fucosylpeptide 3-beta-N-acetylglucosaminyltransferase)
- SKP1 (S-phase kinase associated protein 1)
- PSMA6 (proteasome 20S subunit alpha 6)
- FURIN (furin, paired basic amino acid cleaving enzyme)
- NOTCH4 (notch receptor 4)
- PSMD6 (proteasome 26S subunit, non-ATPase 6)
- PSMA5 (proteasome 20S subunit alpha 5)
- RBPJ (recombination signal binding protein for immunoglobulin kappa J region)
- NOTCH2 (notch receptor 2)
- PSEN1 (presenilin 1)
- TLE2 (TLE family member 2, transcriptional corepressor)
- PSMB7 (proteasome 20S subunit beta 7)
- PSMB1 (proteasome 20S subunit beta 1)
- PSMD5 (proteasome 26S subunit, non-ATPase 5)
- EP300 (EP300 lysine acetyltransferase)
- PSMB9 (proteasome 20S subunit beta 9)
- BTRC (beta-transducin repeat containing E3 ubiquitin protein ligase)
- PSMA7 (proteasome 20S subunit alpha 7)
- PSMB10 (proteasome 20S subunit beta 10)
- DTX1 (deltex E3 ubiquitin ligase 1)
- ITCH (itchy E3 ubiquitin protein ligase)
- PSMC5 (proteasome 26S subunit, ATPase 5)
- TLE1 (TLE family member 1, transcriptional corepressor)
- PSMD3 (proteasome 26S subunit, non-ATPase 3)
- PSMD9 (proteasome 26S subunit, non-ATPase 9)
- NOTCH1 (notch receptor 1)
- PSMB6 (proteasome 20S subunit beta 6)
